Chondromyxoid fibroma
Homo sapiens, Orphanet rare diseases and associated genes

A rare bone tumor characterized by a benign lesion composed of lobules of spindle shaped or stellate cells and an abundant myxoid or chondroid matrix. The tumor may occur in almost any osseous location but is most common in long bones, in particular the proximal tibia and the distal femur. Pain is the most common presenting symptom. Prognosis is excellent even in cases with local recurrence.

Identifier: ORPHA:404507
Parent terms: is a Rare bone tumor

Associated genes (1):
- GRM1 (glutamate metabotropic receptor 1): part of a fusion gene, PMID:24658000
